Gene set: PMC5161687-NIHMS805890-supplement-supp table2.xlsx-Table3d - TF DOWN-Extended Data Table 3D Upstream Regulator Transcription Factor Analysis Of Downregulated DEGs Upon DR In Wt And Ercc1
Species: Homo sapiens
Database: Enrichr library Rummagene signatures
Study: PMC5161687
Set type: gene sets mined from supplementary tables of open-access papers
Resource: https://rummagene.com/

Labelled down (25):
GFI1, NFATC2, STAT1, NUPR1, HNF1A, GATA1, EZH2, HSF1, FOXO1, HNF4A, GLI1, CCND1, SPI1, IRF3, LHX1, IRF7, TP73, CEBPA, STAT3, CTNNB1, NFKB1, TRIM24, IRF5, STAT4, HIF1A
